microRNA set: UCUAGCC
Species: Rattus norvegicus
Database: miEAA, miRBase Seed family mature

microRNAs (1):
rno-miR-344i
